# cysteine-type peptidase activity

Organism: Rattus norvegicus
Source: Gene Ontology annotations
Aspect: molecular function
Evidence codes: IBA biological aspect of ancestor; IDA direct assay; IEA electronic annotation; ISO sequence orthology; ISS sequence or structural similarity; TAS traceable author statement

Catalysis of the hydrolysis of peptide bonds in a polypeptide chain by a mechanism in which the sulfhydryl group of a cysteine residue at the active center acts as a nucleophile.

Genes annotated directly (12):
- Blmh (bleomycin hydrolase): enables, IBA
- Capn3 (calpain 3): enables, ISS; ISO
- Casp12 (caspase 12): enables, IDA PMID:18316105; IEA
- Casp3 (caspase 3): enables, IDA PMID:16336964; IDA PMID:17182030; IDA PMID:17218406; IDA PMID:18316105; 2 more
- Casp7 (caspase 7): enables, IDA PMID:17218406; IDA PMID:18316105; IEA
- Casp9 (caspase 9): enables, IDA PMID:16336964; IDA PMID:18316105; IEA
- Cstl1 (cystatin-like 1): enables, IBA; IEA; ISO
- Ctsk (cathepsin K): enables, TAS PMID:14585819; IEA; ISO
- Ctss (cathepsin S): enables, IDA PMID:11570845; IEA; ISO
- Otud7b (OTU deubiquitinase 7B): enables, ISO
- Otulin (OTU deubiquitinase with linear linkage specificity): enables, ISO
- Usp21 (ubiquitin specific peptidase 21): enables, ISS; ISO

Genes annotated directly: enables, IEA (42):
- Testin (testin gene)
- Senp5l1 (SUMO specific peptidase 5 like 1)
- LOC120102398 (sentrin-specific protease 2-like)
- Cts8l1 (cathepsin 8-like 1)
- Senp17 (Sumo1/sentrin/SMT3 specific peptidase 17)
- Senp6 (SUMO specific peptidase 6)
- Usp48 (ubiquitin specific peptidase 48)
- Cts8 (cathepsin 8)
- Senp5 (SUMO specific peptidase 5)
- Zup1 (zinc finger containing ubiquitin peptidase 1)
- Casp4 (caspase 4)
- Senp18 (Sumo1/sentrin/SMT3 specific peptidase 18)
- Senp7 (SUMO specific peptidase 7)
- Capn7 (calpain 7)
- Ctsll3 (cathepsin L-like 3)
- Cflar (CASP8 and FADD-like apoptosis regulator)
- Casp8 (caspase 8)
- Senp1 (SUMO specific peptidase 1)
- Tinag (tubulointerstitial nephritis antigen)
- Casp1 (caspase 1)
- Ctsrl1 (cathepsin R like 1)
- Senp8 (SUMO peptidase family member, NEDD8 specific)
- Cts7 (cathepsin 7)
- Casp14 (caspase 14)
- Ctso (cathepsin O)
- Capn12 (calpain 12)
- Usp31 (ubiquitin specific peptidase 31)
- Ctsq (cathepsin Q)
- Ctsql2 (cathepsin Q-like 2)
- Ctsm (cathepsin M)
- Ctsj (cathepsin J)
- Cts7l2 (cathepsin 7 like 2)
- Ctsw (cathepsin W)
- Ctsml1 (cathepsin M like 1)
- Cts7l1 (cathepsin 7 like 1)
- Casp2 (caspase 2)
- Casp6 (caspase 6)
- Usp43 (ubiquitin specific peptidase 43)
- Ctsr (cathepsin R)
- LOC120102396 (sentrin-specific protease 2-like)
- Senp2 (SUMO specific peptidase 2)
- Ctsql1 (cathepsin Q like 1)

Genes annotated directly: enables, IEA; ISO (13):
- Atg4a (autophagy related 4A, cysteine peptidase)
- Atg4b (autophagy related 4B, cysteine peptidase)
- Atg4c (autophagy related 4C, cysteine peptidase)
- Atg4d (autophagy related 4D, cysteine peptidase)
- Capn15 (calpain 15)
- Ctsb (cathepsin B)
- Ctsc (cathepsin C)
- Ctsf (cathepsin F)
- Ctsh (cathepsin H)
- Ctsl (cathepsin L)
- Ctsz (cathepsin Z)
- Espl1 (extra spindle pole bodies like 1, separase)
- Senp3 (SUMO specific peptidase 3)

Shown not to apply (1):
- Tinagl1 (tubulointerstitial nephritis antigen-like 1): enables, ISO

Further genes annotated to more specific terms (115):
Actmap, Adgb, Atxn3, Bap1, Brcc3, Brcc3dc, Capn1, Capn10, Capn11, Capn13, Capn2, Capn5, Capn8, Capn9, Capns1, Cyld, Desi1, Desi2, Eif3f, ENSRNOG00000070918, Ggh, Gpaa1, Hint1, Josd1, Josd2,
Lgmn, Malt1, Mindy1, Mindy2, Mindy3, Mindy4, Mindy4b, Otub1, Otub1l1, Otub2, Otud1, Otud3, Otud4, Otud5, Otud6a, Otud6b, Otud7a, Pgpep1, Pgpep1l, Pigk, Psmd14, Scrn1, Scrn2, Scrn3, Sfrp1,
Tank, Tnfaip3, Trhde, Uchl1, Uchl3, Uchl5, Ufsp1, Ufsp2, Usp1, Usp10, Usp11, Usp12, Usp12l1, Usp13, Usp14, Usp15, Usp16, Usp17l, Usp17l8, Usp17la, Usp17la2, Usp17lh, Usp18, Usp19, Usp2,
Usp20, Usp22, Usp24, Usp25, Usp26, Usp27x, Usp28, Usp29, Usp3, Usp30, Usp32, Usp33, Usp34, Usp35, Usp36, Usp37, Usp38, Usp39, Usp4, Usp40, Usp42, Usp44, Usp45, Usp46, Usp47,
Usp49, Usp5, Usp50, Usp51, Usp53, Usp54, Usp7, Usp8, Usp9x, Usp9y, Uspl1, Vcpip1, Yod1, Zc3h12a, Zranb1

Identifier: GO:0008234
Parent terms: is a peptidase activity
Child terms with annotated genes: cysteine-type endopeptidase activity (86); cysteine-type deubiquitinase activity (95); pyroglutamyl-peptidase activity (3); deSUMOylase activity (11); ISG15-specific peptidase activity (1); gamma-glutamyl-peptidase activity (1); cysteine-type exopeptidase activity (10); deUFMylase activity (2); cysteine-type deNEDDylase activity (1)
